# QR.p

Organism: Caenorhabditis elegans
Source: Alliance of Genome Resources curated wild-type expression

post-embryonic cell of pedigree QR.p

Genes expressed here (16):
- sax-3 (Protein sax-3): (Nematoda Life Stage, in situ reporter) PMID:33737394
- cam-1 (Tyrosine-protein kinase receptor cam-1): (Nematoda Life Stage, RNA in situ) PMID:25373777; (Nematoda Life Stage, in situ reporter) PMID:10476968
- pig-1 (Maternal embryonic leucine zipper kinase): (Nematoda Life Stage, in situ reporter) PMID:16774992
- mig-13 (Abnormal cell migration protein 13): (Nematoda Life Stage, in situ reporter) PMID:23784779
- mab-5 (Homeobox protein mab-5): (Nematoda Life Stage, RNA in situ) PMID:30532125
- vang-1 (Vang-like protein): (Nematoda Life Stage, RNA in situ) PMID:30532125
- cor-1 (Coronin-like protein cor-1): (Nematoda Life Stage, in situ reporter) PMID:23784779
- ceh-20 (Homeobox protein ceh-20): (Nematoda Life Stage, in situ reporter) PMID:15750187
- pry-1 (Axin-like protein pry-1): (Nematoda Life Stage, in situ reporter) PMID:12023307
- unc-40 (Netrin receptor unc-40): (Nematoda Life Stage, in situ reporter) PMID:8861903
- mom-5 (Protein mom-5): (Nematoda Life Stage, RNA in situ) PMID:25373777
- ani-1 (Anillin-like protein 1): (Nematoda Life Stage, in situ reporter) PMID:25843030
- mig-2 (Ras-related C3 botulinum toxin substrate 1;Signal recognition particle protein): (Nematoda Life Stage, in situ reporter) PMID:9298900
- toe-2 (Target of ERK kinase mpk-1): (Nematoda Life Stage, in situ reporter) PMID:24961802
- egl-46 (Transcription factor egl-46): (Nematoda Life Stage, in situ reporter) PMID:11274062
- lin-32 (Protein lin-32): (Nematoda Life Stage, in situ reporter) PMID:24589937

Identifier: WBbt:0007281
Parent terms: is a post-embryonic cell
